Organism: Homo sapiens
Source: Alliance of Genome Resources disease annotations
Evidence codes: IAGP association of genotype and phenotype

Associated genes (1):
- LCT (lactase): implicated, IAGP

Disease: congenital lactase deficiency
A carbohydrate metabolic disorder characterized by watery diarrhea in infants fed with breast milk or other lactose-containing formulas that has material basis in homozygous or compound heterozygous mutation in LCT on chromosome 2q21.3.
Identifier: DOID:0111646
Synonyms: CLD; congenital alactasia; congenital alactasia syndrome; congenital lactose intolerance; congenital lactose malabsorption; disaccharide Intolerance II
Parent terms: is a autosomal recessive disease; is a physical disorder; is a carbohydrate metabolic disorder
